PMC4028079-12864 2013 7037 MOESM4 ESM.xlsx-Additional file-GWL-GWAS-GWE EC 1 MASTL
Homo sapiens, Enrichr library Rummagene kinases

Study: PMC4028079
Set type: gene sets mined from supplementary tables of open-access papers
Resource: https://rummagene.com/

Genes (16):
ACTB, AMPH, EGFR, ELMO1, GBP5, HIP1, IRAK1BP1, MAGI2, MRPL9, PAK4, PDE1C, POLR2E, RASEF, RPN1, TLE4, WHRN
